Relations of Homo sapiens GPR37L1 in curated interaction databases, through Pathway Commons

GPR37L1 interacts with ADGRB3 (IntAct/BioGRID) [PMID 32296183]; AQP1 (IntAct/BioGRID) [PMID 32296183]; AQP10 (IntAct/BioGRID) [PMID 32296183]; ARL13B (IntAct/BioGRID) [PMID 32296183]; CD46 (IntAct/BioGRID) [PMID 32296183]; CISD2 (IntAct/BioGRID) [PMID 32296183]; CLDN7 (IntAct/BioGRID) [PMID 32296183]; CLDND2 (IntAct/BioGRID) [PMID 32296183]; CLEC2A (IntAct/BioGRID) [PMID 32296183]; CREB3L1 (IntAct/BioGRID) [PMID 32296183]; CYB561A3 (IntAct/BioGRID) [PMID 32296183]; DYRK1A (IntAct) [PMID 35914814]; ELOVL4 (IntAct/BioGRID) [PMID 32296183]; ERG28 (IntAct/BioGRID) [PMID 32296183]; FAM209A (IntAct/BioGRID) [PMID 32296183]; FFAR2 (IntAct/BioGRID) [PMID 32296183]; FXYD3 (IntAct/BioGRID) [PMID 32296183]; FXYD6 (BioGRID) [PMID 32296183]; GPR152 (IntAct/BioGRID) [PMID 32296183]; GPR42 (IntAct/BioGRID) [PMID 32296183]; GPX8 (IntAct/BioGRID) [PMID 32296183]; IGFBP5 (IntAct/BioGRID) [PMID 32296183]; INSIG2 (IntAct/BioGRID) [PMID 32296183]; JAGN1 (IntAct/BioGRID) [PMID 32296183]; LHFPL5 (IntAct/BioGRID) [PMID 32296183].
GPR37L1 interacts with MAPT (IntAct/BioGRID) [PMID 32357304]; PDCD1LG2 (IntAct/BioGRID) [PMID 32296183]; PLEC (IntAct/BioGRID) [PMID 30021884]; PLN (IntAct/BioGRID) [PMID 32296183]; PRCP (IntAct) [PMID 20517885]; PRH1 (BioGRID) [PMID 32296183]; PRH2 (BioGRID) [PMID 32296183]; RNF122 (IntAct/BioGRID) [PMID 32296183]; RPRM (IntAct/BioGRID) [PMID 32296183]; SCARB2 (IntAct/BioGRID) [PMID 32296183]; SCARF1 (IntAct/BioGRID) [PMID 32296183]; SEC22A (IntAct/BioGRID) [PMID 32296183]; SERP1 (IntAct/BioGRID) [PMID 32296183]; SLC30A8 (IntAct/BioGRID) [PMID 32296183]; STOM (IntAct/BioGRID) [PMID 32296183]; SYNPR (IntAct/BioGRID) [PMID 32296183]; THAP4 (IntAct/BioGRID) [PMID 32296183]; THSD7B (IntAct/BioGRID) [PMID 32296183]; TM4SF4 (IntAct/BioGRID) [PMID 32296183]; TMEM147 (IntAct/BioGRID) [PMID 32296183]; TMEM243 (IntAct/BioGRID) [PMID 32296183]; TMEM248 (IntAct/BioGRID) [PMID 32296183]; TMEM52B (IntAct/BioGRID) [PMID 32296183]; TMEM54 (IntAct/BioGRID) [PMID 32296183]; TMEM80 (IntAct/BioGRID) [PMID 32296183].
GPR37L1 interacts with TMEM86A (IntAct/BioGRID) [PMID 32296183]; TMEM86B (IntAct/BioGRID) [PMID 32296183]; TMEM97 (IntAct/BioGRID) [PMID 32296183]; TNFRSF10C (IntAct/BioGRID) [PMID 32296183]; TSPAN12 (IntAct/BioGRID) [PMID 32296183]; UNC93B1 (IntAct/BioGRID) [PMID 32296183]; UPK1B (IntAct/BioGRID) [PMID 32296183].